Gene set: ZNF446
Species: Homo sapiens
Database: Enrichr library BioPlex 2017
Set type: proteins that physically interact with the named protein or belong to its complex
Resource: http://bioplex.hms.harvard.edu/

Genes (18):
- ZKSCAN4 (zinc finger with KRAB and SCAN domains 4)
- PGBD1 (piggyBac transposable element derived 1)
- ZNF444 (zinc finger protein 444)
- RFPL4B (ret finger protein like 4B)
- DPH7 (diphthamide biosynthesis 7)
- ZNF18 (zinc finger protein 18)
- ZNF483 (zinc finger protein 483)
- RGS3 (regulator of G protein signaling 3)
- ALDH3A1 (aldehyde dehydrogenase 3 family member A1)
- ZNF396 (zinc finger protein 396)
- ZNF232 (zinc finger protein 232)
- ZNF397 (zinc finger protein 397)
- ZSCAN32 (zinc finger and SCAN domain containing 32)
- ZNF24 (zinc finger protein 24)
- P3H1 (prolyl 3-hydroxylase 1)
- ZNF263 (zinc finger protein 263)
- ZNF576 (zinc finger protein 576)
- XAGE1A (X antigen family member 1A)
